Organism: Homo sapiens
Source: DisGeNET, curated associations
Class: Disease or Syndrome

Associated genes (42):
- TG (thyroglobulin): score 0.50; CTD; 1 papers
- TPO (thyroid peroxidase): score 0.50; CTD; 1 papers
- PTPN22 (protein tyrosine phosphatase non-receptor type 22): score 0.50; CTD; 1 papers
- FAS (Fas cell surface death receptor): score 0.40; CTD; 3 papers
- CD28 (CD28 molecule): score 0.40; CTD; 2 papers
- CD40LG (CD40 ligand): score 0.40; CTD; 1 papers
- FCGR2B (Fc gamma receptor IIb): score 0.40; CTD; 1 papers
- IFNG (interferon gamma): score 0.40; CTD; 2 papers
- IL4 (interleukin 4): score 0.40; CTD; 3 papers
- IL6 (interleukin 6): score 0.40; CTD; 1 papers
- IL17A (interleukin 17A): score 0.40; CTD; 1 papers
- STAT3 (signal transducer and activator of transcription 3): score 0.40; CTD; 1 papers
- TNFAIP3 (TNF alpha induced protein 3): score 0.40; CTD; 1 papers
- TNFRSF1A (TNF receptor superfamily member 1A): score 0.40; CTD; 1 papers
- SIRT1 (sirtuin 1): score 0.40; CTD; 1 papers
- CXCR3 (C-X-C motif chemokine receptor 3): score 0.39; CTD; 1 papers
- AICDA (activation induced cytidine deaminase): score 0.38; CTD; 1 papers
- SIAE (sialic acid acetylesterase): score 0.37; CTD; 0 papers
- C4B (complement C4B (Chido/Rodgers blood group)): score 0.36; CTD; 1 papers
- TNFRSF4 (TNF receptor superfamily member 4): score 0.36; CTD; 1 papers
- TIMP1 (TIMP metallopeptidase inhibitor 1): score 0.33; CTD; 1 papers
- HP (haptoglobin): score 0.32; CTD; 1 papers
- PECAM1 (platelet and endothelial cell adhesion molecule 1): score 0.32; CTD; 1 papers
- B2M (beta-2-microglobulin): score 0.31; CTD; 1 papers
- EGR1 (early growth response 1): score 0.31; CTD; 1 papers
- FBL (fibrillarin rRNA 2'-O-methyltransferase): score 0.31; CTD; 3 papers
- F8 (coagulation factor VIII): score 0.31; CTD; 1 papers
- HMGCR (3-hydroxy-3-methylglutaryl-CoA reductase): score 0.31; CTD; 1 papers
- PF4 (platelet factor 4): score 0.31; CTD; 1 papers
- RBP3 (retinol binding protein 3): score 0.31; CTD; 2 papers
- TGFB2 (transforming growth factor beta 2): score 0.31; CTD; 1 papers
- C1S (complement C1s): score 0.30; CTD; 1 papers
- COL1A1 (collagen type I alpha 1 chain): score 0.30; CTD; 1 papers
- COPA (coat protein complex I subunit alpha): score 0.30; CTD; 1 papers
- CRYAA (crystallin alpha A): score 0.30; CTD; 1 papers
- CRYBB2 (crystallin beta B2): score 0.30; CTD; 1 papers
- HPX (hemopexin): score 0.30; CTD; 1 papers
- HSPA9 (heat shock protein family A (Hsp70) member 9): score 0.30; CTD; 1 papers
- ITGB6 (integrin subunit beta 6): score 0.30; CTD; 1 papers
- KRT19 (keratin 19): score 0.30; CTD; 1 papers
- RAPSN (receptor associated protein of the synapse): score 0.30; CTD; 1 papers
- SOD2 (superoxide dismutase 2): score 0.30; CTD; 1 papers

Disease: Autoimmune Diseases
UMLS: C0004364
